# RP11-108M21.1

Organism: Homo sapiens
Source: miEAA, NPInter mature

microRNAs (13):
- hsa-miR-196b-3p
- hsa-miR-3529-5p
- hsa-miR-378a-5p
- hsa-miR-378b
- hsa-miR-378c
- hsa-miR-378d
- hsa-miR-378e
- hsa-miR-378f
- hsa-miR-378h
- hsa-miR-378i
- hsa-miR-379-3p
- hsa-miR-422a
- hsa-miR-4676-3p
